Organism: Homo sapiens
Source: Harmonizome dataset HPO Gene-Disease Associations
Set type: phenotype
Association: gene-phenotype associations by mapping disease genes to disease phenotypes
Measurement: association by data aggregation

Genes (15):
FREM2, INPPL1, KAT6B, COL11A2, TBX15, SETBP1, DYM, ABCC9, MATN3, RUNX2, GRIP1, COL2A1, GSC, FRAS1, WNT7A

Set: abnormality of the pubic bone
An anomaly of the the pubic bone, i.e., of the ventral and anterior of the three principal components (publis, ilium, ischium) of the hip bone. (Human Phenotype Ontology, HP_0003172)
Link: http://compbio.charite.de/hpoweb/showterm?id=HP:0003172
